GO term: regulation of inner ear receptor cell differentiation
Species: Danio rerio
Database: Gene Ontology annotations
Description: Any process that modulates the frequency, rate or extent of inner ear receptor cell differentiation.
Identifier: GO:2000980
Synonyms: regulation of inner ear hair cell differentiation
Parent terms: is a regulation of mechanoreceptor differentiation
Regulates: regulates inner ear receptor cell differentiation
Aspect: biological process
Evidence codes: IMP mutant phenotype

Genes annotated directly (1):
- six1a (SIX homeobox 1a): acts upstream of or within, IMP PMID:21745464
